# Pax2 (mouse)

Organism: Mus musculus
Source: Enrichr library TRANSFAC and JASPAR PWMs
Set type: genes with a predicted binding motif of a transcription factor near the promoter
Resource: http://jaspar.genereg.net/html/DOWNLOAD/

Genes (1513):
0610038B21Rik, 1110004F10Rik, 1500011B03Rik, 1600020E01Rik, 1700001O22Rik, 1700003H04Rik, 1700008J07Rik, 1700013H16Rik, 1700018F24Rik, 1700020N18Rik, 1700022A21Rik, 1700024G13Rik, 1700084E18Rik, 1700096J18Rik, 2610028E06Rik, 2610203C22Rik, 2700046A07Rik, 2900097C17RIK, 4632415L05Rik, 4921509C19Rik, 4930404I05Rik, 4930412C18Rik, 4930429F11Rik, 4930448K20Rik, 4930483J18Rik,
4930503B20Rik, 4930515G01Rik, 4930526I15Rik, 4930544D05Rik, 4930558K02Rik, 4930584F24Rik, 4932415M13Rik, 4933402J07Rik, 5430402E10Rik, 5830417I10Rik, 6820408C15Rik, 9330175E14Rik, A230056P14Rik, A330023F24Rik, A430033K04Rik, A430093F15Rik, A4galt, A4gnt, A530016L24Rik, A930007I19Rik, AA986860, Aagab, Aatk, Abcc4, Abcg4,
Abhd1, Abhd4, Abhd6, Abr, Abra, Acacb, Acan, Acap3, Acbd3, Acd, Ace2, Acer1, Acin1, Ackr1, Acot6, Acp3, Acsl6, Actbl2, Actc1, Actl6a, Actl7b, Actn1, Adam18, Adam1b, Adamts2,
Adamts20, Adamtsl2, Adcy8, Adh6-ps1, Adra2c, AF357355, Afg3l2, Agbl3, Agps, Agt, AI480653, AI593442, Akap4, Akap6, Akap9, Akr1a1, Akr1c18, Aldh5a1, Aldob, Alg12, Alg3, Alox8, Amer1, Amph, Amtn,
Anapc7, Ank2, Ankrd10, Ankrd13d, Ankrd37, Ankrd40, Ankrd48, Ankrd55, Ano5, Anp32b, Apba3, Apcdd1, Apcs, Apoe, Appbp2os, Aptx, Arap1, Arglu1, Arhgap28, Arhgap32, Arhgap6, Arhgef10, Arhgef5, Arid2, Arid4b,
Ark2n, Arl6ip5, Armc3, Armc9, Arpc2, Arpc3, Art5, Asb11, Asxl3, Atcay, Atf4, Atm, Atp12a, Atp1b4, Atp2a1, Atp5pd, Atp6v0a2, Atxn2l, AU022751, Auh, Aven, B3galt1, B930059L03Rik, Bace2, Bag5,
Barhl1, BB123696, BC013529, BC021614, BC024582, BC030307, BC031181, BC048502, BC052040, BC080695, BC088983, BC096441, Bcat1, Bdh2, Bdnf, Bend3, Bhlhe23, Bmp8b, Bphl, Bpifb9a, Brk1, Brsk2, Btg3, Btnl4, Bud23,
Bud31, C1qc, C1s1, C230096C10RIK, C2cd5, C4a, Cab39, Cables2, Cacnb4, Calb1, Calm3, Camk1g, Caml, Capns1, Capza1, Castor2, Catsper4, Catsperg1, Cbfb, Cbr3, Ccdc126, Ccdc137, Ccdc138, Ccdc175, Ccdc180,
Ccdc38, Ccdc60, Ccdc88c, Cckbr, Ccl2, Ccl28, Ccl3, Ccne1, Ccng1, Ccnq-ps2, Ccpg1, Ccr6, Cd160, Cd3d, Cd48, Cd52, Cd7, Cd96, Cdc42bpa, Cdc42bpb, Cdc50b, Cdh3, Cdh8, Cdk10, Cdk18,
Cdk5r2, Cdkl1, Cdpf1, Ceacam1, Cecr2, Cel, Cenatac, Cenpm, Cenpw, Cep57l1, Ces1d, Cetn3, Cfap96, Cfd, Chdh, Chm, Chrm4, Chrna6, Chst4, Cidea, Cimap3, Cimip1, Cited2, Ckm, Clcnkb,
Cldn34b4, Cldnd2, Clec4e, Clec5a, Clk1, Clmb, Clmn, Clock, Clpb, Clta, Cltc, Cmtm5, Cnga4, Cnpy3, Cntf, Cntrl, Cog6, Col4a1, Col4a6, Col5a1, Col6a6, Coq5, Cox14, Cox7c-ps1, Cpne1,
Cr1l, Crabp1, Cracd, Crispld1, Crispld2, Crnn, Crppa, Crtc2, Crtc3, Crygb, Csf3r, Csnk1e, Csnk2a2, Csrp3, Cstdc1, Cstdc4, Ctf2, Ctnnbip1, Ctnnd1, Ctps1, Cts8-ps, Ctsb, Ctsw, Cxcl17, Cyb561d1,
Cyct, Cylc2, Cyp24a1, Cyp2a4, Cyp2a5, Cyp2c29, Cyp2c39, Cyp2c40, Cyp4a30b, Cyp51, Cyrib, Cyth1, D2hgdh, D4Ertd617e, Daw1, Dbf4, Dbp, Dbpht2, Dcakd, Dcpp1, Dcst1, Ddx19a, Ddx27, Ddx39b, Ddx51,
Defa-ps13, Defb1, Dennd3, Denr, Dhrs7, Dhrs9, Dhtkd1, Dicer1, Dio2, Dis3l, Disp2, Dlx6os2, Dmc1, Dmkn, Dnah2, Dnajb2, Dnajb5, Dnajc5, Dnajc5g, Dnase1l1, Dock5, Dock8, Dpp6, Dpy19l2, Dpyd,
Dpys, Draxin, Drd4, Dsg2, Dsg3, Dsp, Dus1l, Duxbl1, Dync1i2, Dync2li1, Dynlt2a2, Dynlt2a3, Dynlt4, Dynlt5, Dysf, Ebf4, Echdc1, Eci3, Eef1d, Efcab10, Efna4, Egf, Egr4, Eif2a, Eif4a3l1,
Eif4e2, Eif5a, Eif6, Elfn1, Elovl3, Elp6, Emilin1, Eml1, Endou, Entrep2, Epgn, Epha8, Epor, Eppin, Erich6, Erln, Ermardl2, Esrra, Etnk2, EU599041, Evi5, Evl, Exd1, Eya4, F13a1,
Fam120a, Fam133b, Fam149b, Fam168a, Fam174c, Fam187a, Fam209, Fam25a, Fam47e, Fam53c, Fbln1, Fbp2, Fbrsl1, Fbxl12, Fbxl5, Fbxl7, Fbxo31, Fbxo40, Fbxo42, Fbxw19, Fdx1, Fev, Fez2, Fis1, Fjx1,
Fkbp2, Flt3l, Fmc1, Fmo2, Fmo4, Fnbp1, Fndc3b, Foxd1, Foxm1, Foxo1, Frmd8, Fsd1l, Fuca2, Fut2b, Fxn, Fxyd1, Fzd1, Fzd7, Gab3, Gabrg1, Gabrg3, Gal3st2, Gal3st3, Galm, Galnt15,
Gapt, Gbp5, Gclm, Gdf11, Gdf2, Gdf5, Gem, Gfi1, Gga3, Ghitm, Gimap1, Gin1, Gjb1, Gjb4, Gjb6, Gjc2, Glis3, Gm10638, Gm11110, Gm12298, Gm12633, Gm12887, Gm13040, Gm13057, Gm13285,
Gm13287, Gm13315, Gm13498, Gm14391, Gm14744, Gm16523, Gm3852, Gm4349, Gm4541, Gm4861, Gm5127, Gm5334, Gm5523, Gm5617, Gm6682, Gm6710, Gm6985, Gm6994, Gm826, Gm8801, Gm9104, Gng3, Gnpat, Golt1b, Gosr2,
Gp2, Gpatch4, Gpc1, Gpd1l, Gpr165, Gpr179, Gpr26, Gpr35, Grb2, Gria4, Grid2, Grk6, Gsg1l, Gsto2, Gtf2e1, Gtf2h3, Gtpbp6, Gtpbp8, Guca2b, Guk1, Gxylt1, H1f1, H1f8, H2-DMb2, H2-M10.1,
H2ac7, H2bl1, H4c16, H60b, Haus5, Hba-a1, Hbb-bh1, Hcfc1r1, Hcn2, Ppox, Hcrtr1, Hdac7, Hdhd5, Hectd2os, Hecw1, Henmt1, Hexim1, Hint1, Hmmr, Hnf4a, Hnrnpul2, Hoxd3os1, Hsd3b4, Hsf1, Htra3,
Hunk, Ice2, Icos, Id4, Idh3g, Ido1, Idua, Ifi208, Ifi213, Ifna9, Ifrd1, Ift43, Imp3, Igfbp2, Iglon5, Il15, Il18r1, Il1r1, Il21r, Impg2, Ina, Inpp4b, Inpp5a, Inppl1, Ip6k2,
Ipo13, Iqgap3, Iqsec2, Irf9, Irgc, Irs4, Irx1, Isg20, Itih2, Itpkb, Jph3, Kbtbd3, Kcna4, Kcnb1, Kcnh5, Kcnh7, Kcnip4, Kcnj6, Kcnk3, Kcnn3, Kcnq2, Kcnq3, Kctd1, Kctd16, Kctd20,
Kctd5, Kdm2b, Kif19a, Mpp1, Kir3dl2, Klc1, Klhdc8b, Klhl25, Klk6, Klra21, Klra3, Klra5, Klra8, Klrg1, Kmo, Kntc1, Kptn, Krit1, Krt20, Krt36, Krtap10-31, Krtap10-4, Krtap12-1, Krtap4-13, Krtap4-20,
Krtap5-3, Krtap5-4, Krtap6-3, Krtap9-1, Krtap9-20, Lactb2, Lamb3, Lamc2, Lce1f, Lce1g, Lck, Lgals2, Lgi3, Lgr6, Lifr, Lin54, Lins1, Lipt1, Lipt2, Lmnb2, LOC100040223, LOC100048885, LOC100233207, LOC100504323, LOC106740,
Lonrf1, Lpar5, Lpp, Lrch2, Lrguk, Lrp2bp, Lrrc23, Lrrc47, Lrrc66, Lrrc72, Lsm2, Lsm4, Lsm6, Luzp2, Lxn, Ly6c1, Ly6c2, Ly6e, Ly6g6f, Ly86, Lypla1, Lyrm2, Lyzl4, Macf1, Macroh2a3,
Madd, Mageb16, Mageb16-ps1, Mageb6b1, Magec2, Magee1, Bap1, Magi3, Maip1, Maml1, Map3k1, Map3k9, Map4, Mapk13, Mapk3, Mapk6, Mapre3, Marchf9, Mastl, Maz, Mbd3, Mboat4, Mc1r, Mccc1os, Mcf2l,
Mcm9, Mcoln2, Mcpt-ps1, Mcpt1, Mcts1, Mdk, Med12, Megf9, Meioc, Mepce, Mettl17, Mettl21a, Mettl9, Mfap3, Mfap3l, Mfng, Mgrn1, Mia2, Mia3, Mical2, Mir106b, Mir130a, Mir133a-2, Mir148a, Mir153,
Mir1843a, Mir1896, Mir1930, MIR1937B-2, MIR1937B-4, MIR1937B-5, Mir1983, Mir204, Mir2136, Mir223hg, Mir224, Mir26a-1, Mir3086, Mir323, Mir324, Mir330, Mir341, Mir343, Mir365-2, Mir423, Mir463, Mir467a-1, Mir467a-2, Mir467a-4, Mir467a-5,
Mir467a-7, Mir467a-8, Mir467a-9, MIR469, Mir490, Mir666, Mir667, Mir669i, Mir676, Mir680-1, Mir684-1, Mir763, Mir9-2hg, Mir92-2, Misfadt, Mitd1, Mkks, Mkln1, Mlana, Mlkl, Mllt6, Mlxipl, Mmel1, Mmgt1, Mmp2,
Mmp23, Mocs2, Morc3, Morf4l2, Mrfap1, Mrgpra2a, Mrgprg, Mroh2b, Mrpl11, Mrpl38, Mrpl39, Mrpl50, Mrps11, Mrps17, Mrps25, Mrps30, Ms4a6d, Msln, Mterf2, Mup10, Mup17, Mup19, Mup2, Mup15, Mup7,
Mup9, Mvb12b, Myl10, Myl2, Myl4, Myl7, Myl9, Mylip, Mylk2, Myo7b, Myoz1, Mzt2, Naa38, Nacc1, Nat8f4, Nbdy, Ncbp3, Ncoa2, Ncs1, Ndrg3, Ndufa1, Ndufa6, Ndufaf7, Ndufaf8, Ndufs1,
Ndufs8, Necap2, Nedd4l, Nek5, Neu2, Nfatc2, Nfe2l1, Nfe2l3, Nfia, Ngef, Nid2, Nlk, Nln, Nlrc5, Nlrp1b, Nlrp4g, Nmb, Nme2, Nnt, Arc, Nol4l, Notch3, Npbwr1, Npw, Nr1h4,
Nrn1l, Nsd1, Nsun6, Nudt16l2, Nudt3, Nuggc, Nup155, Nup214, Nup37, Nup62cl, Nwd2, Oas1e, Obp2b, Oca2, Ocln, Odf2l, ODZ3, Olig1, Onecut3, Opa3, Optc, Or10ad1b, Or10ak12, Or10al7, Or10d5,
Or10h1, Or10h1b, Or10j2, Or10p21, Or10u3, Or10u4, Or11j4, Or11n2, Or12e9, Or12j5, Or13a17, Or13a18, Or13a20, Or13j1, Or1e33, Or1j16, Or1j17, Or1l4, Or1q1, Or1r1, Or2d2b, Or2f1b, Or2j3, Or2k2, Or2z2,
Or4a73, Or4a77, Or4c1, Or4c107, Or4c110, Or4c12, Or4c31, Or4d10c, Or4e5, Or4f58, Or4k49, Or51q1, Or52b3, Or52e7, Or52u1, Or52z1, Or5a1, Or5ac21, Or5ak24, Or5b122, Or5b12b, Or5j3, Or5m8, Or5p70, Or5p73,
Or5w17, Or6b1, Or6b2, Or6c203, Or6c207, Or6c209, Or6c216, Or6c6, Or6c70, Or6n1, Or6n2, Or6p1, Or8b1, Or8d1, Or8d2, Or8j3, Or8j3b, Or8k20, Or8k28, Or8u10, Ormdl2, Otop3, Otud6b, Oxsm, P2rx7,
P2ry10b, P2ry14, Pacsin1, Pacsin2, Pagr1a, Pak3, Pax3, Pcdh9, Pcdha8, Pcdhb16, Pcdhb21, Pcgf6, Pcp2, Pcsk1, Pcx, Pcyox1, Pdcd6ip, Pdcl3, Pde4c, Pea15a, Pfkfb1, Pfkm, Pgam2, Pheta1, Phf11c,
Phf20l1, Phf21a, Pierce1, Pigq, Pik3cd, Pik3r4, Pip5k1b, Pira6, Pithd1, Pitx2, Pkd1l2, Pak1, Pknox2, Pkp4, Pla2g2e, Pla2g5, Plac1, Plb1, Plbd2, Plcd3, Plcl2, Plekha1, Plin2, Plin3, Plk1,
Plk2, Plp2, Plxnd1, Pofut1, Pofut4, Pogz, Polg2, Polr1d, Polr1has, Pom121l2, Pou5f1-rs4, Pou6f2, Ppard, Ppargc1a, Ppib, Ppif, Ppip5k2, Ppp1r15b, Ppp1r16a, Ppp1r42, Ppp1r9a, Ppp2r2a, Ppp4r3c2, Pprc1, Pramel31,
Pramel5, Pramel57, Prdm4, Prepl, Mbp, Prickle1, Prkacb, Prkd1, Prl3d1, Prpf38b, Prpf4, Prr13, Prr18, Prrc1, Prrg1, Prss16, Prss35, Prss48, Prss54, Prxl2b, Psca, Psd3, Psd4, Psg-ps1, Psma4,
Psma7, Psmb11, Psmb6, Psmc6, Ptbp3, Ptger1, Ptges3l, Ptpn5, Ptpre, Ptprn, Ptprn2, Ptpro, Ptprr, Pxn, Pyy, Qrich1, Rab24, Rab31, Rab3ip, Rab4b, Rab5b, Rab8b, Rabggta, Rad21, Raet1a,
Rai2, Ramp3, Ranbp10, Ranbp3, Rap2a, Rap2c, Rapgef4, Rapgef5, Rasgrp1, Rbfox2, Rbl1, Rbm12, Rbm12b1, Rbm25, Rbms3, Rdh13, Rec114, Recql, Reep1, Reg2, Relt, Rere, Rfpl4b, Rgl1, Rgma,
Rgs1, Rgs11, Rgs5, Rhbdl2, Rhov, Rhox10, Rhox4b, Rhox4c, Rhox4f, Rhox4g, Rilpl1, Rilpl2, Ripk2, Ripk4, Rmnd1, Rn4.5s, Rnase10, Rnaseh1, Rnaseh2a, Rnf114, Zfp36, Rnf150, Rnf169, Rnf19b, Rnf25,
Rnf34, Rpe, Rpl36, Rprm, Rps15a-ps6, Rps27, Rps27rt, Rps6kc1, Rps6kl1, Rps7, Rpsa, Rrs1, Rsl24d1, Rspo3, Rubcnl, Rufy1, Rwdd4a, Samsn1, Samtor, Sapcd1, Sat1, Scara5, Scart2, Scgb3a2, Scnn1g,
Scp2d1, Scrn3, Scube3, Sec11c, Sec14l2, Sec22a, Sec23b, Sec24d, Sectm1b, Selenbp2, Sema6b, Serac1, Serpina3k, Serpina4-ps1, Serpinb6a, Setd4, Sez6l, Sfta2, Sfxn1, Sgcg, Sgk1, Sgms1, Sh2d1b1, Sh3bp2, Sh3gl1,
Sh3pxd2b, Shc4, Shisa7, Siglech, Six6, Skic8, Slc12a8, Slc14a2, Slc22a12, Slc22a28, Slc25a13, Slc25a39, Slc25a44, Slc26a11, Slc2a4, Slc35a2, Slc38a9, Slc39a5, Slc40a1, Slc43a2, Slc45a1, Slc46a3, Slc5a12, Slc6a13, Slc7a13,
Slc9a2, Slc9c1, Slco2a1, Slco4c1, Slf2, Slfn10, Slitrk6, Slx4, Slx4ip, Slx9, Smad9, Smarca2, Smarcc2, Smarcd2, Smg7, Smim41, Sms, Smyd2, Smyd4, Snca, Snora17, Snora36b, Snora70, Snord100, Snord116,
Snord116l1, Snord116l2, Snord15b, Snord1a, Snord2, Snord33, Snord52, Snord73b, Snrnp40, Snrpd2, Snx10, Sod2, Sorcs2, Sord, Sort1, Sox11, Spata18, Spata31e3, Spata31g1, Spata45, Spata6l, Spdyaos, Speer1h, Speg, Spg11,
Sphk1, Spice1, Spink13, Spmip8, Spmip9, Sprr2a1, Sprr2a2, Sprr2g, Sprr4, Mucl2, Sptlc1, Srebf1, Ssh3, Ssr1, Sst, Sstr5, Ssu2, St14, St6galnac4, St8sia5, Stab2, Stard3, Stat5b, Stau2, Stc2, Steap2,
Stil, Stk11ip, Stk32a, Stmnd1, Stpg2, Stx7, Stxbp2, Sult2a5, Sult2a6, Sult3a1, Svbp, Svil, Svop, Sybu, Syk, Syne2, Syngr3, Syt11, Syt17, T, Taar1, Tacc1, Taf11, Taf5l, Tal2,
Tas2r113, Tas2r114, Tbata, Tbc1d12, Tbc1d16, Tbc1d24, Tbcel, Tbpl2, Tbx3, Tceanc2, Tchhl1, Tcn2, TCTE3, Tdpoz3, Tdrp, Tet1, Tet2, Tex15, Tex264, Tex53, Tfdp1, Thbs4, Themis, Thop1, Tifa,
Tigd5, Tll2, Tlr2, Tmbim7, Tmc6, Tmc8, Tmed11, Tmem11, Tmem116, Tmem131l, Tmem132a, Tmem171, Tmem182, Tmem208, Tmem260, Tmem273, Tmem41a, Tmem59l, Tmem60, Tmem74, Tmf1, Tmlhe, Tmppe, Tmsb10, Tnfaip1,
Tnfaip8l3, Tnfrsf1b, Tnfrsf22, Tnfsf12, Tnfsf8, Tnks, Top1, Tox2, Tpmt, Tppp2, Tpsg1, Trappc3, Treml1, Trim15, Trim38, Trim45, Triml1, Trit1, Trmt11, Trmt5, Trp53bp1, Trpc3, Trpc4ap, Trpc5, Trpm3,
Trpv3, Tsc22d3, Tsen34, Tspan1, Tspan6, Tssc4, Ttc16, Ttc21b, Ttc27, Ttll9, Tubb2a, Txndc11, Ubald1, Ube2d1, Ube2d3, Ube2q1, Ubqln2, Ubr2, Ubxn1, Ufm1, Ugt1a5, Ugt2a1, Unc5c, Usp14, Usp35,
Usp51, Usp9y, Utrn, Uts2, Uty, V1ra8, Vamp7, Vangl1, Vasn, Vcf2, Vgll1, Vmn1r100, Vmn1r107, Vmn1r11, Vmn1r112, Vmn1r123, Vmn1r128, Vmn1r130, Vmn1r135, Vmn1r137, Vmn1r139, Vmn1r142, Vmn1r15, Vmn1r155, Vmn1r157,
Vmn1r160, Vmn1r163, Vmn1r165, Vmn1r175, Vmn1r184, Vmn1r185, Vmn1r21, Vmn1r216, Vmn1r223, Vmn1r27, Vmn1r33, Vmn1r38, Vmn1r42, Vmn1r60, Vmn1r61, Vmn1r91, Vmn1r94, Vmn2r11, Vmn2r56, Vmn2r88, Vmp1, Vnn1, Vps25, Vps36, Vps45,
Vstm4, Vti1a, Wdr5, Wee2, Wfdc6b, Wipf2, Wipi1, Wnt1, Wnt2, Wnt2b, Wnt7a, Wnt7b, Xlr4a, Xlr4c, Xpot, Yod1, Ypel5, Ythdc1, Ythdc2, Zbtb20, Zbtb22, Zbtb35, Zbtb42, Zc3h11a, Zc3h11d,
Zc3h8, Zc4h2, Zcchc2, Zdbf2, Zdhhc13, Zfp157, Zfp335, Zfp346, Zfp389, Zfp414, Zfp455, Zfp462, Zfp617, Zfp619, Zfp658, Zfp661, Zfp692, Zfp704, Zfp715, Zfp809, Zfp819, Zfp830, Zfp831, Zfp870, Zfp871,
Zfp997, Zfpl1, Zfyve1, Zfyve28, Zhx1, Zpr1, Zscan22, Zscan4d, Zswim6, Zwilch, Zyg11a, Zzef1
